Quetiapine H1-Antihistamine Action
Homo sapiens, SMPDB, Enrichment Map gene sets

Identifier: SMP0062884

Genes (8):
GNAQ, GNB1, GNG2, HRH1, ITPR1, NFKB1, PLCB1, PRKCB
